# translational termination (GO:0006415)

Organism: Homo sapiens
Source: miEAA, GO Annotations indirect mature

microRNAs (93):
- hsa-miR-3686
- hsa-miR-6864-3p
- hsa-miR-548j-3p
- hsa-miR-20a-5p
- hsa-miR-873-5p
- hsa-miR-24-3p
- hsa-miR-30c-5p
- hsa-miR-519d-3p
- hsa-miR-6835-3p
- hsa-miR-548e-5p
- hsa-miR-4685-3p
- hsa-miR-4736
- hsa-miR-6513-3p
- hsa-miR-205-5p
- hsa-miR-449c-5p
- hsa-miR-106b-5p
- hsa-miR-6500-3p
- hsa-miR-548ac
- hsa-miR-4275
- hsa-miR-7160-5p
- hsa-miR-7977
- hsa-miR-6801-5p
- hsa-miR-615-3p
- hsa-miR-940
- hsa-miR-552-5p
- hsa-miR-218-5p
- hsa-miR-128-3p
- hsa-miR-4649-3p
- hsa-miR-548ae-3p
- hsa-miR-211-5p
- hsa-miR-34a-5p
- hsa-miR-183-5p
- hsa-miR-34b-5p
- hsa-miR-769-5p
- hsa-miR-205-3p
- hsa-miR-125b-5p
- hsa-miR-6893-5p
- hsa-miR-374c-3p
- hsa-miR-6753-3p
- hsa-miR-485-5p
- hsa-miR-548am-3p
- hsa-miR-186-5p
- hsa-miR-548d-3p
- hsa-miR-4786-5p
- hsa-miR-302f
- hsa-miR-3614-5p
- hsa-miR-548ah-3p
- hsa-miR-423-3p
- hsa-miR-653-5p
- hsa-miR-30a-5p
- hsa-miR-4465
- hsa-miR-299-3p
- hsa-miR-204-5p
- hsa-miR-29c-3p
- hsa-miR-1298-5p
- hsa-miR-3672
- hsa-miR-6884-5p
- hsa-miR-1306-5p
- hsa-miR-203a-3p
- hsa-miR-7107-3p
- hsa-miR-1-3p
- hsa-miR-193b-3p
- hsa-miR-1910-3p
- hsa-miR-29b-3p
- hsa-miR-383-3p
- hsa-miR-5088-3p
- hsa-miR-1827
- hsa-miR-548aq-3p
- hsa-miR-6808-5p
- hsa-miR-494-3p
- hsa-let-7b-5p
- hsa-miR-2682-5p
- hsa-miR-20b-5p
- hsa-miR-548z
- hsa-miR-4287
- hsa-miR-576-3p
- hsa-miR-6832-3p
- hsa-miR-548bb-3p
- hsa-miR-548x-3p
- hsa-miR-361-5p
- hsa-miR-17-5p
- hsa-miR-93-5p
- hsa-miR-548h-3p
- hsa-miR-6511a-5p
- hsa-miR-548aj-3p
- hsa-miR-302c-5p
- hsa-miR-5197-5p
- hsa-miR-29a-3p
- hsa-miR-8055
- hsa-miR-1297
- hsa-miR-26a-5p
- hsa-miR-26b-5p
- hsa-miR-3159
